Organism: Homo sapiens
Source: ChIP-Atlas target genes
Method: ChIP-seq peaks within 1 kb of the transcription start site, averaged over public experiments; at most 1,000 genes are listed

Genes ranked by mean peak score (12):
MTRNR2L2, MTRNR2L8, RGPD2, RGPD1, CDKN1A, PGK1, MDM2, DDB2, RTEL1, SIRT1, MYOG, LMO3

Factor: SUV39H1 (SUV39H1 histone lysine methyltransferase)
